calcium ion transmembrane transporter activity
Caenorhabditis elegans, Gene Ontology annotations

Enables the transfer of calcium (Ca) ions from one side of a membrane to the other.

Identifier: GO:0015085
Parent terms: is a metal ion transmembrane transporter activity
Child terms with annotated genes: calcium channel activity (30); P-type calcium transporter activity (5); calcium:monoatomic cation antiporter activity (9)
Aspect: molecular function
Evidence codes: IBA biological aspect of ancestor; IEA electronic annotation

Genes annotated directly (2):
- trp-1 (Transient receptor ion channel domain-containing protein;Transient-receptor-potential-like protein): enables, IEA
- Y54F10AL.1 (GDT1 family protein): enables, IBA

Further genes annotated to more specific terms (41):
ncx-3, ncx-7, mca-2, unc-2, ccb-1, pmr-1, trp-2, tag-180, mca-3, tmbi-4, ncx-9, egl-19, unc-68, ncx-10, K11H12.8, mcu-1, orai-1, F22B5.10, ncx-5, xbx-6, ocr-2, ncx-6, pkd-2, ocr-3, stg-1,
spe-41, itr-1, Y42H9AR.2, trp-4, ncx-2, ncx-4, clhm-1, sca-1, ncx-8, unc-36, ocr-4, ccb-2, ocr-1, lov-1, tag-120, mca-1
